# Anxiety Disorders

Organism: Homo sapiens
Source: Enrichr library DisGeNET
Set type: genes associated with a disease
Resource: https://www.disgenet.org

Genes (393):
ABCB1, ACACA, ACBD5, ACE, ACHE, ADAMTS2, ADCYAP1, ADCYAP1R1, ADH1B, ADORA1, ADORA2A, ADRA2A, ADRB2, AGT, AGTR1, AGTR2, AKR1A1, AKR1C1, AKR1C3, ALAD, ALDH1A1, ALDH2, ALLC, ALPL, ANK3,
ANKK1, APC, APOE, APP, APRT, AR, ARHGEF9, ARRB2, ARSD, ARSI, ASIC1, ASIC4, ATF7IP, ATM, AVP, AVPR1A, AVPR1B, BACE2, BAG3, BAIAP3, BCL2, BDNF, BDNF-AS, BMS1, BP2,
BRCA1, BRCA2, BTG3, C1QL1, CACNA1C, CALM1, CALM2, CALM3, CAMKK2, CARTPT, CASP1, CAT, CBLL2, CCK, CCKAR, CCKBR, CCND1, CDCA8, CDKN2A, CECR, CENPV, CES2, CFH, CGA, CHRNA2,
CHRNA4, CHRNA5, CHRNB2, CISH, CLOCK, CNR1, COL25A1, COMT, CREB1, CREM, CRH, CRHBP, CRHR1, CRHR2, CRP, CRY1, CRY2, CTNNBL1, CTNND2, CXCL8, CYP17A1, CYP2B6, CYP2C19, CYP2D6, CYP2E1,
DAO, DBH, DBI, DCAF7, DDC, DDIT4, DEAF1, DGCR6, DGCR6L, DISC1, DIXDC1, DLG4, DLGAP3, DLL1, DLX4, DNAJC5, DNM2, DNMT1, DNMT3B, DRD2, DRD3, DRD4, EAF2, EDN1, EGR1,
EIF4EBP1, ENDOU, EOMES, EP300, ERBB4, ESR1, ESR2, EXOSC6, EYA1, F8, F9, FAAH, FABP3, FABP5, FABP7, FBXO7, FEV, FGD1, FGF9, FGFBP3, FHIT, FKBP4, FKBP5, FLT4, FMR1,
FMR1-IT1, FOLH1, FOS, FTO, FYN, GABRA2, GABRA6, GABRB3, GABRG2, GAD1, GAD2, GAL, GALR2, GALR3, GDNF, GLI2, GLO1, GNB1, GPHN, GPR26, GRIA1, GRIA2, GRM5, GRM8, GRP,
GSTM1, GTF2I, H19-ICR, HCN1, HDAC2, HMGN1, HOMER1, HSD11B2, HSPA1B, HSPG2, HTR1A, HTR1B, HTR2A, HTR2C, HTR3A, HTR6, HTR7, HTT, IFNA2, IFNG, IGF1, IGF2, IGFBP2, IKBKE, IL13,
IL1B, IL6, KCNS1, KDM3B, KLK3, KRT7, L1CAM, LAD1, LBP, LEF1, LEP, LIAS, LINC02210-CRHR1, LRRK2, LSAMP, LXN, MAGED1, MAGI2, MANEA, MAOA, MAP2K5, MAP3K10, MBD5, MBP, MC1R,
MC4R, MCHR1, MCL1, MDD1, MDK, MECP2, MFAP3L, MIF, MIR22, MIR330, MIR34A, MIR4717, MIR488, MIR608, MMP12, MPST, MPZ, MSTO1, MT-CO2, MT-ND2, MT-ND6, MT3, MTHFR, MUL1, MYD88,
MYT1, MZB1, NCAM1, NCOR1, NDRG2, NF2, NFKB2, NGF, NLGN3, NLGN4Y, NPEPPS, NPFF, NPS, NPSR1, NPY, NPY1R, NPY5R, NQO2, NR0B1, NR1H2, NR3C1, NR3C2, NR5A1, NRG3, NTF3,
NTRK2, NTRK3, NUCB2, OPRM1, OR2AG1, OXT, OXTR, P2RX4, P2RX7, PAM, PAWR, PAX5, PDE10A, PDE4B, PENK, PGR-AS1, PHOBS, PITX2, PKD2L1, PLAG1, PLXNA2, PLXNA3, PMP22, PNN, POMC,
PON1, PPARGC1A, PQBP1, PRKCE, PRKN, PRL, PRODH, PROS1, PSAT1, PSEN1, PSMB6, PSMD9, PTGS2, PTK7, PVALB, QKI, RAI1, RAPGEF3, RBFOX3, RBM8A, RCAN1, RDUR, REM1, REN, RGS2,
RIEG2, RNF41, RPS4Y1, RXFP3, S100A10, S100B, SAT1, SCLY, SERPINA1, SERPINB2, SERPINE1, SGCE, SHANK1, SIRT1, SLC18A2, SLC1A1, SLC1A2, SLC1A3, SLC26A1, SLC2A9, SLC33A1, SLC38A1, SLC6A1, SLC6A2, SLC6A3,
SLC6A4, SLITRK5, SMS, SNORD116@, SOD1, SOSTDC1, SRD5A1, SRPX, SRY, SSPOP, STMN1, SYN1, SYNM, TAC1, TACR1, TACR3, TAL1, TAM, TBC1D25, TCN1, TEMPS, TENM1, TLR9, TMEM132D, TNF,
TP53, TPH1, TPH2, TRPC5, TRPM2, TSC2, TSPO, TTC1, TTN, UBE2Z, UCN, UCN3, UMOD, UNC13B, USE1, WASF2, YY1, ZNF804A
